# Early-onset seizures-distal limb anomalies-facial dysmorphism-global developmental delay syndrome

Organism: Homo sapiens
Source: Orphanet rare diseases and associated genes

A rare genetic multiple congenital anomalies/dysmorphic syndrome characterized by variable developmental delay, intellectual disability, early-onset seizures, and facial dysmorphism (including arched eyebrows, long palpebral fissures, prominent nasal bridge, large ears, thin upper lip, and high arched palate). Other reported features are microcephaly, hypotonia, growth retardation, congenital heart defects, and malformations of the fingers and toes, as well as additional neurologic manifestations (such as ataxia or spastic quadriplegia). Brain imaging may show hypoplastic corpus callosum, white matter abnormalities, or cortical atrophy.

Associated genes (1):
- OTUD6B (OTU deubiquitinase 6B): disease-causing germline mutation(s) (loss of function), PMID:28343629

Identifier: ORPHA:505237
Parent terms: is a Multiple congenital anomalies/dysmorphic syndrome-intellectual disability; is a Monogenic disease with epilepsy; is a Genetic multiple congenital anomalies/dysmorphic syndrome-intellectual disability
